Organism: Homo sapiens
Source: Harmonizome dataset HMDB Metabolites of Enzymes
Set type: metabolite
Association: protein-metabolite associations by manual literature curation
Measurement: association by literature curation

Genes (34):
MOGAT1, PNPLA3, LIPA, PNLIPRP1, LIPG, SLC27A1, CES1, CETP, APOA5, PNLIPRP2, MGLL, CPT1B, CPT1A, APOB, CEL, CPT2, LIPC, PLB1, PNLIP, LIPE, PNPLA4, APOA1, APOE, APOA4, MOGAT3,
CD36, MTTP, APOC3, MOGAT2, DGAT1, LPL, P4HB, DGAT2, LIPF

Set: TG(20:5(5Z,8Z,11Z,14Z,17Z)/22:2(13Z,16Z)/20:5(5Z,8Z,11Z,14Z,17Z))
Link: http://www.hmdb.ca/metabolites/HMDB55765
